# Gingival fragility

Organism: Homo sapiens
Source: Human Phenotype Ontology gene annotations

Gums that are easily damaged.

Genes with this phenotype in their diseases (3):
- C1R (complement C1r): Ehlers-Danlos syndrome, periodontal type 1 (OMIM:130080, 20/21)
- C1S (complement C1s): Ehlers-Danlos syndrome, periodontal type 2 (OMIM:617174, 26/28)
- COL3A1 (collagen type III alpha 1 chain): Vascular Ehlers-Danlos syndrome (ORPHA:286, occasional)

Identifier: HP:0034518
Synonyms: Gum fragility
Parent terms: is a Abnormal gingiva morphology; is a Oral mucosal fragility
